Organism: Canis lupus familiaris
Source: Gene Ontology annotations
Aspect: biological process
Evidence codes: IBA biological aspect of ancestor; IEA electronic annotation

Genes annotated directly (2):
- LRFN4 (leucine rich repeat and fibronectin type III domain containing 4): involved in, IBA; IEA
- LRRC4B (leucine rich repeat containing 4B): involved in, IBA; IEA

Genes annotated directly: involved in, IEA (8):
IL1RAP, GRID2, PRICKLE1, IQSEC2, CBLN1, PTK2B, NLGN1, PTPRS

GO term: regulation of postsynaptic density assembly
Any process that modulates the frequency, rate or extent of postsynaptic density assembly, the aggregation, arrangement and bonding together of a set of components to form a postsynaptic density.
Identifier: GO:0099151
Parent terms: is a regulation of postsynaptic specialization assembly; is a regulation of excitatory synapse assembly; is a regulation of postsynaptic density organization
Regulates: regulates postsynaptic density assembly
